Disease: Pediatric Adrenocortical Carcinoma
Species: Homo sapiens
Database: Rat Genome Database disease ontology annotations
Identifier: DOID:9004997
Parent terms: is a adrenocortical carcinoma
Evidence codes: IAGP association of genotype and phenotype

Genes annotated directly (1):
- TP53 (tumor protein p53): IAGP from ClinVar PMID:11051239
